Organism: Homo sapiens
Source: UniBind robust binding sites (part 1 of 12)
Method: ChIP-seq peaks with a well-placed motif match, within 1000 bases of a transcription start site; from most of the collection's experiments

Genes with a site, most supported first (29608):
AKR1A1, AMPD2, GNAT2, SLC16A1, ENSG00000226419, RPS24, PPRC1, TRIM8, SFXN4, SPRYD4, KICS2, ENSG00000243024, OSGEP, APEX1, ULK3, AEN, G6PC3, NME1-NME2, NME1, SGTA, CATSPERD, LONP1, CD320, QTRT1, EXOSC5,
BCKDHA, PRMT1, HK2, MAT2A, POLR1B, NUCLEOLIN, SNX5, MGME1, DIMT1, RAD50, DIAPH1, ENSG00000228737, NOL7, ENSG00000261071, DNAAF5, SNHG15, SLC4A2, POLR3D, MIR320A, MRPL15, GTF3C4, DDX31, MAN1B1, MAN1B1-DT, ACOT7,
AL031848.2, ENO1, ENO1-AS1, STMN1, MIR3917, TAF12, ENSG00000229388, EBNA1BP2, CFAP57, MIR6733, IPO13, ENSG00000288573, B4GALT2, RPS8, AL592166.1, SNORD55, NFIA, CDC7, BCAR3, MIR760, AL049796.1, AL356488.2, SCARNA2, RBM15, RBM15-AS1,
LOC101928718, NRAS, SLC39A1, CREB3L4, UBAP2L, LTAP1, UBE2Q1, ADAR, UBQLN4, IGSF9, POGK, SFT2D2, SNRPE, DYRK3, DYRK3-AS1, UTP25, CENPF, ENSG00000289057, B3GALNT2, BX323046.2, COX20, TFB2M, CNST, TASOR2, GDI2,
AL596094.1, ENKUR, THNSL1, MTPAP, LINC00839, CISD1, CCDC6, SIRT1, HNRNPH3, DDX21, PPA1, ADK, SHLD2, GLUD1, ALDH18A1, AVPI1, MARVELD1, ERLIN1, NOLC1, ENSG00000272933, PDCD11, ATP5MK, SMC3, WEE1, EIF3M,
MADD, SELENOH, ENSG00000254732, ZFP91, ENSG00000255073, B3GAT3, SLC3A2, RPUSD4, SIRAL1, ITFG2-AS1, COPS7A, ENSG00000288814, LDHB, ENSG00000285854, BCAT1, ENSG00000255921, KMT2D, ENSG00000258017, EIF4B, CD63, CDK4, METTL1, EEF1AKMT3, ENSG00000257921, MIRLET7IHG,
AC048341.2, XPOT, CCT2, MIR3913-1, MIR3913-2, SLC6A15, RLIG1, EEA1, HSP90B1, TTC41P, MIR3652, UQCC6, PWP1, ANAPC7, GPN3, FAM216A, ERP29, TMEM116, DDX54, RITA1, RPLP0, PXN-AS1, PSMD9, ENSG00000256950, AC069503.4,
PUS1, ENSG00000255992, SACS, MIPEP, PCOTH, AKAP11, KPNA3, AL136301.1, ABCC4, CUL4A, LAMP1, CDC16, NRL, BAZ1A-AS1, RPS29, TIMM9, KIAA0586, JKAMP, L3HYPDH, ANGEL1, GTF2A1, GTF2A1-AS1, NOP10, NUTM1, BLOC1S6,
ENSG00000260170, DTWD1, FAM227B, GABPB1, ENSG00000244879, GABPB1-IT1, PRTG, MINDY2, MINDY2-DT, CLN6, ENSG00000260007, IMP3, C15orf40, ENSG00000260608, ENSG00000288850, AC106028.2, AC106028.4, CLCN7, HAGH, FAHD1, ZNF598, ABCA17P, IFT38, ENSG00000291073, ENSG00000258186,
POLR3E, XPO6, SH2B1, MIR4519, MIR762HG, FUS, CHD9, RN7SL774P, EIF5A, PEMT, AC020558.1, GID4, ATPAF2, TMEM97, LIG3, NLE1, RPL19, P3H4, FKBP10, ENSG00000249406, DHX40, CCDC47, DDX42, ARSG, SNHG16,
AC015802.4, SNHG20, SEC14L1, SCARNA16, MIR6516, ARHGDIA, OSBPL1A, ATP5F1A, DYM, BCL2, KLF16, PDE4A, ILF3, DHPS, ENSG00000285589, TNPO2, RAD23A, IER2, CCDC124, UBA52, URI1, ZNF146, ZNF565, MAP4K1, EIF3K,
HNRNPL, SLC1A5, ARHGAP35, SAE1, DHX34, ENSG00000288827, BAX, SNRNP70, RPS11, AKT1S1, C19orf48P, ZNF616, UBE2S, ZNF460, ZNF460-AS1, RPS5, MIR4754, RNASEH1, RNASEH1-DT, ENSG00000286905, ODC1, ENSG00000257135, NOL10, RN7SL832P, PDIA6,
PUM2, CAD, GTF3C2-AS2, GTF3C2, FOSL2, WDR43, SRSF7, GEMIN6, MCEE, MPHOSPH10, MTHFD2, AC073263.2, TSGA10, LIPT1, ENSG00000273155, RANBP2, DDX18, NIFK, VMA22, IMP4, METAP1D, OLA1, NFE2L2, AC079305.1, NABP1,
FAM117B, CARF, WDR12, ATIC, ABCB6, NOP56, MIR1292, ESF1, NDUFAF5, NANP, ZNF337-AS1, RALY, RALY-AS1, TRPC4AP, SCAND1, TOP1, TOMM34, ADAMTS1, BRWD1, ENSG00000255568, HSF2BP, RRP1B, ENSG00000288885, ENSG00000260924, ENSG00000289481,
RANBP1, TRMT2A, YDJC, PES1, RBFOX2, SETMAR, ANKRD28, AC090945.1, NKIRAS1, NR1D2, GPX1, GNL3, PBRM1, RFT1, RIOX2, ENSG00000184220, POGLUT1, HSPBAP1, PDIA5, MSL2, HLTF, HLTF-AS1, MBNL1, AC092944.1, GOLIM4,
RPL22L1, AC131235.3, ENSG00000289385, NCBP2, NCBP2AS2, NOP14, GRK4, PACRGL, ADGRA3, RBPJ, PGM2, SCFD2, PAICS, PPAT, G3BP2, USO1, HNRNPDL, ENOPH1, LIN54, GAR1, GAR1-DT, PGRMC2, NDUFC1, NAA15, ENSG00000145391,
ANAPC10, ABCE1, ENSG00000285713, NAF1, TMA16, NSUN2, SRD5A1, TENT4A, TARS1, ENSG00000249572, NADK2, TTC33, ZBTB35, POLR3G, MBLAC2, WDR36, AC008572.1, HSPA9, TCERG1, ATOX1, LOC100652758, G3BP1, LARP1, RNF145, NPM1,
BOD1, C6orf52, PAK1IP1, NUP153, ENSG00000272269, C6orf62, LINC02828, H2AC15, FOXP4-AS1, FOXP4, POLR1C, YIPF3, SUPT3H, KCNQ5, ENSG00000285844, SNHG5, ZNF292, LOC124901355, MDN1, ZBTB24, ZBTB24-DT, HDAC2, ENSG00000228624, NUS1, ENSG00000289372,
LTV1, WTAP, EIF3B, AC072054.1, ENSG00000235944, ENSG00000291099, AIMP2, PMS2, IGF2BP3, CBX3, HNRNPA2B1, ENSG00000196295, GARS1, FKBP9, POLD2, SUMF2, PCOLCE, PCOLCE-AS1, SLC12A9, SLC12A9-AS1, DNAJC2, PSMC2, PUS7, LINC-PINT, ENSG00000286171,
AC073140.2, LOC128092247, ACTR3B, ENSG00000289146, AGPAT5, ENSG00000249898, ENSG00000253695, PINX1, UBE2V2, RRS1, RRS1-DT, POP1, RIDA, PABPC1, UBR5, ENSG00000253669, AZIN1, ENSG00000253320, ENSG00000289653, SLC25A32, DCAF13, LRP12, PVT1, MTAP, ENSG00000264545,
NFX1, UBAP2, ENSG00000288949, RN7SKP114, AL512604.3, EBLN3P, ZCCHC7, LOC105376034, CARNMT1, HNRNPK, SECISBP2, IARS1, CENPP, NOL8, MIRLET7A1HG, SLC44A1, TMEM268, FBXW2, B3GALT9, NTMT1, RALGDS, SURF6, TBL1X, RBM3, AC115618.1,
RPL10, AC245140.2, MRPL20, SLC25A33, NECAP2, HNRNPR, RCC1, SNHG12, SNORA16A, PTP4A2, LOC128031832, KHDRBS1, S100PBP, YARS1, PHC2, ENSG00000233246, SMIM12, MTF1, ENSG00000230955, UTP11, YBX1, ENSG00000285728, PLK3, NSUN4, FAF1,
CDKN2C, COA7, SERBP1, GNG12-AS1, ZZZ3, ZNHIT6, WDR77, ATP5PB, WARS2, WARS2-AS1, POLR3C, RNF115, TXNIP, CHD1L, CLK2, LAMTOR2, LMNA, GPATCH4, HDGF, UFC1, ATF6, ATF6-DT, SLC19A2, Z99572.1, RASAL2,
RASAL2-AS1, ENSG00000287808, SMG7-AS1, IVNS1ABP, GLRX2, SMYD2, TP53BP2, ENSG00000288999, ENAH, COQ8A, URB2, TAF5L, TSNAX, TSNAX-DT, TSNAX-DISC1, ENSG00000287856, TARBP1, TOMM20, HNRNPU, BX323046.1, ZNF692, ZNF692-DT, MIR1915, MLLT10, EPC1,
ENSG00000233825, HNRNPF, SGMS1, ENSG00000226200, SUPV3L1, VDAC2, ZNF503, ZNF503-AS2, STAMBPL1, KIF11, FRA10AC1, FRAT2, ENSG00000225850, PDCD4, ENSG00000203497, EIF3A, ENSG00000289126, MTG1, RPLP2, IPO7, PSMA1, HPS5, GTF2H1, ARL14EP, ARL14EP-DT,
CAPRIN1, NAT10, FJX1, CCDC86, AP000777.2, TMEM258, FEN1, MIR611, FADS1, FADS2, LBHD1, UQCC3, WDR74, SNHG1, SNORD25, SNORD26, ATL3, ENSG00000288852, STIP1, ENSG00000289486, PPP1R14B, PPP1R14B-AS1, MALAT1, LRFN4, PC,
RAD9A, MRPL48, PAAF1, COA4, NARS2, CTSC, LOC101929174, TAF1D, BKGD, ENSG00000284057, TMEM123, ZNF202, ENSG00000290080, AC004803.1, NCAPD2, MRPL51, NOP2, M6PR, MAGOHB, AEBP2, SCAF11, ENSG00000289046, SLC38A4-AS1, LIMA1, ATF1,
CBX5, HNRNPA1, CD63-AS1, AC034102.7, RXYLT1, UBE2N, CEP83, CEP83-DT, NT5DC3, ENSG00000257327, TDG, ENSG00000288744, ALKBH2, PPP1CC, NAA25, FBXW8, GCN1, STX2, RAN, SFSWAP, ZNF84, ZNF84-DT, IL17D, AL161772.1, SLC7A1,
SUGT1, SUGT1-DT, UCHL3, ENSG00000261553, DZIP1, METTL3, BCL2L2, DCAF11, IPO4, AL136295.17, PPP2R3C, PRORP, ENSG00000258790, DNAAF2, ARF6, SOCS4, WDHD1, HIF1A, ENSG00000258777, WDR89, LOC105370532, MAX, ATP6V1D, EIF2S1, ADCK1,
DGLUCY, DICER1, SNHG10, SCARNA13, GLRX5, ENSG00000279140, AVEN, DPH6, DPH6-DT, INO80, RTF1, TRPM7, LOC128092252, SMAD3, C15orf61, IQCH-AS1, RNU6-1, TLE3, RCCD1, ENSG00000258384, CHD2, MIR3175, NME4, UQCC4, ENSG00000255513,
RPS2, ENSG00000255198, SNORA78, ABCA3, ENSG00000215154, LOC652276, KCTD5, ZNF263, TRAP1, ANKS3, DNAAF8, ALG1, RSL1D1, ENSG00000263307, UBFD1, EARS2, AC133550.3, HIRIP3, INO80E, ZNF771, ENSG00000280211, SIAH1, TENT4B, CHTF8, DERPC,
UTP4, ENSG00000224888, DPH1, NUP88, RPAIN, C1QBP, DHX33, ENSG00000262099, PIMREG, DVL2, SLC2A4, EIF4A1, ENSG00000264772, NAA38, PFAS, TTC19, ZSWIM7, PLD6, RPL23A, SNORD42B, NAGLU, ENSG00000266929, NMT1, DCAKD, KPNB1,
SNF8, ENSG00000289021, LUC7L3, MBTD1, UTP18, MSI2, ENSG00000286732, SRSF1, ENSG00000266086, ENSG00000279069, USP32, GNA13, SLC16A6, PRKAR1A, PRPSAP1, MFSD11, SRSF2, MIR636, TNRC6C, USP36, TBC1D16, CCDC40, ACTG1, SLC25A10, PYCR1,
ASPSCR1, FASN, CCDC57, NARF, NARF-AS2, TBCD, QTGAL, SEH1L, RNMT, MIMS1, SNRPD1, TAF4B, MEX3C, POLI, ENSG00000277324, ATP8B1-AS1, TXNL4A, PTBP1, WDR18, CIRBP, CIRBP-AS1, FAM174C, DAZAP1, TIMM13, TLE6,
YJU2, ENSG00000280247, SH3GL1, DUS3L, MLLT1, ZNF121, CDKN2D, ILF3-DT, SMARCA4, COLGALT1, RPL18A, SUGP2, ARMC6, GATAD2A, KCTD15, PDCD2L, UBA2, LOC124904695, TMEM147, TMEM147-AS1, POLR2I, ENSG00000279504, TBCB, ZNF566, ZNF566-AS1,
ZNF529, ZNF529-AS1, PPP1R13L, POLR1G, AC008622.2, DBP, SEC1P, RPL13A, JOSD2, CTU1, ZNF628, ENSG00000269859, ZNF787, ZNF667-AS1, ZNF667, ENSG00000267858, TMEM18, RRM2, KHK, SLC5A6, ATRAID, THUMPD2, ZFP36L2, LINC01126, TTC7A,
MCFD2, EPCAM, ENSG00000234690, PPP4R3B, PPP4R3B-DT, PNPT1, XPO1, PNO1, DNAAF10, PCBP1-AS1, PCBP1, GCFC2, AC005034.6, AC021188.1, SLC20A1, ENSG00000237753, TSN, LINC03124, DARS1, DARS1-AS1, NR4A2, CERS6, METTL5, DCAF17, METTL8,
CHROMR, ZNF804A, LOC105373780, ZC3H15, WDR75, ENSG00000288866, AC005540.1, ENSG00000288900, HSPD1, SATB2, MIR153-1, FARSB, MFF, MFF-DT, PTMA, UBE2F, UBE2F-SCLY, HDAC4, HDAC4-AS1, HDLBP, ING5, ZCCHC3, NRSN2-AS1, PDYN-AS1, PCED1A,
VPS16, MRPS26, ENSG00000274949, TRMT6, MCM8, ENSG00000286235, KAT14, PET117, NAA20, GZF1, MCTS2, AHCY, DHX35, ENSG00000261431, AL023803.3, SRSF6, ENSG00000288000, SNAI1, PRPF6, HEMK2, URB1, ENSG00000256073, SETD4, ENSG00000236677, PSMG1,
WDR4, PDXK, RRP1, UBE2G2, ENSG00000236519, LZTR1, AC002470.1, THOC5, EIF4ENIF1, AL096701.4, FOXRED2, GGA1, ATF4, ADSL, ENSG00000284431, ACO2, NUP50, NUP50-DT, LOC730668, TRNT1, CHCHD4, TMEM43, TBC1D5, LOC105376975, CMC1,
STT3B, ENSG00000288926, XYLB, RPSA, RPL14, SCAP, SMARCC1, IFRD2, RBM15B, ABHD14B, ACY1, DCP1A, ENSG00000174840, AC092418.2, PDHB, PTPRG, ALCAM, RMP64, NEPRO-AS1, NAA50, ATP6V1A, LRRC58, BTNL12P, ACAD9-DT, ACAD9,
CNBP, LOC105374101, TMCC1, TMCC1-DT, MRPL3, LOC105374114, PFN2, SIAH2, ENSG00000289005, CCNL1, KPNA4, KRT8P12, TBL1XR1, ZNF639, YEATS2, PARL, RPSAP31, ENSG00000283765, ALG3, EEF1AKMT4, EEF1AKMT4-ECE2, EIF4G1, TRA2B, ATP13A3, ENSG00000233058,
TFRC, FBXO45, WDR53, FAM86EP, ENSG00000253917, LCORL, DHX15, UBE2K, UBA6, UBA6-DT, DCK, COX18, TIGD2, SLC39A8, UBE2D3, JADE1, NOCT, NOAZFP, ENSG00000151611, TMEM131L, TMEM192, GALNT7, GALNT7-DT, SNX25, CFAP97,
LRP2BP, ANKRD37, ENSG00000248925, PDCD6, PDCD6-AHRR, CCT5, ATPSCKMT, MCIDAS, MRPS27, ENC1, TBCA, RPS23, RASA1, RIOK2, AC008883.3, MACIR, NREP, MCC, COMMD10, ENSG00000271918, LMNB1, SLC12A2, SLC12A2-DT, SLC22A4, CDKL3,
SMAD5, ENSG00000275646, ENSG00000280987, SNHG4, TCOF1, CNOT8, AC134043.2, HMMR, NUDCD2, MAT2B, RNF44, NHP2, ENSG00000289726, HNRNPAB, ENSG00000289390, RNF130, WRNIP1, RIOK1, CAGE1, TXNDC5, HMGN4, ABT1, H2BC12, TRIM27, UQCC2,
HMGA1, NUDT3, RPL10A, KCTD20, PXT1, BYSL, MED20, ENSG00000288721, CNPY3, ENSG00000287825, DNPH1, VEGFA, SLC29A1, TNFRSF21, SYNCRIP, ENSG00000271793, PM20D2, PM20D2-AS1, CD164, AL359711.2, GTF3C6, RPF2, HDDC2, NCOA7, SLC18B1,
PEX3, ADAT2, EPM2A, AL023806.1, MTHFD1L, TFB1M, ENSG00000270419, PHF10, AL354892.1, GET4, SNX8, EIF2AK1, PHF14, CCDC126, ZNRF2, OGDH, LANCL2, BAZ1B, EIF4H, DBF4, SLC25A40, ENSG00000105793, ENSG00000280440, MTERF1, LOC112267986,
FAM133B, POP7, NAPEPLD, ENSG00000228393, DNAJB9, THAP5, TMEM168, NUP205, ZC3HAV1L, LUC7L2, AC083880.1, EZH2, ABCF2, ABCF2-H2BK1, PRKAG2, NOM1, UBXN8, NDUFAF6, CCNE2, CFAP418, PTDSS1, ZNF706, KLF10, EIF3E, ATAD2,
ST3GAL1, ENSG00000261220, ENSG00000289050, SLC33A2, PUM3, ENSG00000289552, RCL1, KDM4C, NFIB, ELAVL2, AL161628.1, CAAP1, NOL6, CCDC107, RMRP, ENSG00000256966, TOMM5, CKS2, ZNF367, TSTD2, NCBP1, TEX10, SNX30, SNX30-DT, POLE3,
C9orf43, RBM18, MRRF, LRSAM1, RPL12, FPGS, PTGES2, PTGES2-DT, EXOSC2, PIERCE1, UBAC1, PMPCA, ENTR1, GEMIN8, POLA1, USP9X, DDX3X, UBA1, OGT, CUL4B, ZNF280C, DKC1, FUNDC2, ENSG00000272438, ATAD3B,
PEX10, LRRC47, RPL22, SRM, ACTL8, MRTO4, EMC1, KDM1A, TEX46, SRSF10, DHDDS, HMGN2, ENSG00000289452, ARID1A, YTHDF2, TXLNA, RBBP4, TSLIG1, THRAP3, SF3A3, CTPS1, SCMH1, AC093151.8, ATP6V0B, ENSG00000285649,
LOC107984948, MAST2, TTC39A, JAK1, ENSG00000288804, SRSF11, PRKACB, LRRC8B, GCLM, SLC71A1, ENSG00000288826, EXTL2, SLC30A7, PSRC1, DDX20, CSDE1, BOLA1, ANP32E, RNU2-17P, MRPS21, TRIM46, KRTCAP2, THBS3-AS1, MIR92B, MIR9-1HG,
ENSG00000289593, MRPL24, B4GALT3, TADA1, POU2F1, ENSG00000272205, PRDX6-AS1, NPL, DHX9, ELK4, RAB29, AC119673.1, TGFB2, ENSG00000232480, LYPLAL1, LYPLAL1-DT, TAF1A, TAF1A-AS1, DEGS1, WDR26, PYCR2, ENSG00000255835, LINC01703, CDC42BPA, IBA57,
RN7SKP276, GALNT2, C1orf198, ENSG00000223393, COA6, COA6-AS1, IRF2BP2, MTR, AHCTF1, ZNF496, ZNF496-DT, ENSG00000289728, PFKP, PFKFB3, PFKFB3-AS1, UPF2, NUDT5, CDC123, SUV39H2, ENSG00000272853, SKIDA1, ZNF33B, LOC105378268, ZNF485, CAP1P2,
ERCC6, RHOBTB1, LOC107984236, ADO, DNA2, DDX50, TACR2, DNAJC9, DNAJC9-AS1, ENSG00000288559, POLR3A, BMPR1A, AC067750.1, NOC3L, RRP12, MMS19, ZFYVE27, COX15, CUTC, ENSG00000285932, SCD, SLF2, AL138762.1, MRPL43, TWNK,
C10orf95-AS1, C10orf95, ARL3, SFXN2, TAF5, MXI1, ABLIM1, CACUL1, RGS10, TIAL1, MCMBP, PSTK, CTBP2, INPP5A, RNH1, SLC25A22, PANO1, PGAP2, MRPL17, LDHA, SPTY2D1, PRMT3, CSTF3, CSTF3-DT, CKAP5,
LRP4-AS1, MTCH2, SSRP1, CLP1, ZDHHC5, ENSG00000255139, TMEM138, CYB561A3, RNU2-2, MACROD1, CDC42EP2, CCDC85B, GSTP1, FAM86C2P, KMT5B, DHCR7, DHCR7-DT, FCHSD2, ALG8, KCTD21-AS1, SLC36A4, TMEM123-DT, DYNC2H1, EI24, ERC1,
ENSG00000256030, FKBP4, ITFG2, ENSG00000258325, TEAD4, U47924.1, ETV6, AC087239.1, ENSG00000289928, CCDC91, AC022364.1, DDX11, DDX11-AS1, SINHCAF, ENSG00000233381, BICD1, BICD1-AS1, PPHLN1, SLC38A1, HDAC7, ENSG00000289154, PTGES3, R3HDM2, R3HDM2-DT, TBK1,
CAND1, TBC1D15, NAP1L1, MRPL42, NR2C1, ARL1, AC063948.1, CORO1C, FAM222A, ATXN2, ATXN2-AS, MAPKAPK5, MAPKAPK5-AS1, ENSG00000292259, SPRING1, RNFT2, PEBP1, PLA2G1B, ORAI1, ENSG00000286586, TMEM120B, DIABLO, LOC128125816, MTRFR, DDX55,
SCARB1, DHX37, CHFR, ENSG00000236617, XPO4, RPL21, ENSG00000275294, ENSG00000186184, HMGB1, ZAR1L, BRCA2, NBEA, ALG5, NAA16, DGKH, NUFIP1, GPALPP1, ESD, SUCLA2, EBPL, DLEU2, ENSG00000233672, RNASEH2B, BORA, MZT1,
SPRY2, TM9SF2, ENSG00000203441, TUBGCP3, TFDP1, CHAMP1, CCNB1IP1, SUPT16H, LOC107984643, ENSG00000280129, CDH24, IRF9, SDR39U1, ENSG00000258744, DTD2, ENSG00000203546, NFKBIA, RN7SL1, RN7SL3, CDKL1, AL359397.1, GNPNAT1, GNPNAT1-DT, PPM1A, ESR2,
AL161756.1, ZBTB25, ZBTB1, DCAF4, MIDEAS, ACYP1, ZC2HC1C, IRF2BPL, AC007686.3, CIPC, ENSG00000259164, GOLGA5, BTBD7, UNC79, DICER1-AS1, PAPOLA, ENSG00000260806, CDCA4, FAN1, MEIS2, SERF2, AC090527.3, MAPK6, MAPK6-DT, ZNF280D,
USP3-AS1, PPIB, CLPX, PARP16, SLC24A1, INTS14, ENSG00000259347, COX5A, AC105020.6, UBE2Q2, RASGRF1-AS1, SNHG21, AC105339.6, ZSCAN2, CHSY1, MPG, TELO2, NTHL1, TSC2, TRAF7, SNORD60, SNHG19, ENSG00000281010, PGP, ENSG00000279901,
LOC105371062, CDIP1, KNOP1, IQCK, EEF2K, PALB2, DCTN5, SBK1, LOC124903670, CLN3, ENSG00000261832, SPNS1, ENSG00000261067, MAZ, TBX6, HERPUD1, GOT2, ENSG00000245768, NAE1, CTCF, LOC100505942, NQO1, NQO1-DT, EXOSC6, DDX19A,
DDX19A-DT, DHODH, AC009053.2, PDPR2P, AC099508.1, CFDP1, AC009163.7, ENSG00000260498, APRT, ENSG00000197912, VPS9D1-AS1, TCF25, TIMM22, CLUH, AC005696.1, MYBBP1A, PELP1, PELP1-DT, MED11, AC091153.4, GABARAP, ENSG00000279641, WRAP53, MIR4521, SNHG29,
ENSG00000277108, SMCR8, TOP3A, AKAP10, PIGW, MYO19, MRM1, ACACA, PSMB3, NR1D1, ACLY, KAT2A, STAT3, ATXN7L3, UBTF, ENSG00000228782, ENSG00000291120, PNPO, ENSG00000234494, NFE2L1, RSAD1, NME2, CLTC, AC091271.1, DDX5,
NOL11, C17orf58, KPNA2, NAT9, SLC38A12, SUMO2, WBP2, JMJD6, METTL23, TK1, AFMID, CBX2, AC120024.1, RENO1, MCRIP1, ANAPC11, ALYREF, FOXK2, USP14, PRELID3A, PTPN2, SLC39A6, ENSG00000288917, ELP2, RBFA,
AC090360.1, MBD3, TCF3, NFIC, MFSD12, AC005786.2, RPL36, NDUFA11, ENSG00000267740, MAP2K7, AC010336.1, CTXN1, ENSG00000269139, ENSG00000167807, FDX2, KEAP1, ECSIT, TRMT1, HACL2, ARRDC2, ZNF507, RPS16, FBL, HNRNPUL1, RPS19,
SMG9, GEMIN7, TRAPPC6A, BLOC1S3, OPA3, EML2, CCDC61, NAPA, SPHK2, IL4I1, ATF5, NUP62, POLD1, U2AF2, ENSG00000268750, ZNF587B, TMEM18-DT, DDX1, WDR35, WDR35-DT, LDAH, TRMT61B, BIRC6, ENSG00000119812, CDC42EP3,
ATL2, THADA, RHOQ, ATP6V1E2, SOCS5, ENSG00000222005, PSME4, ACYP2, TMEM17, PPP3R1, AC017083.1, AC022210.2, PARTICL, KDM3A, KANSL3, EIF5B, REV1, PDCL3, BCL2L11, ZC3H8, ZC3H6, SLC35F5, WDR33, UGGT1, ENSG00000289982,
RBM43, PKP4, CCDC148, TTC21B, ENSG00000213160, ENSG00000232788, FKBP7, NUP35, PMS1, ORMDL1, GLS, STAT1, HSPE1, HSPE1-MOB4, MAP2, BCS1L, ZNF142, MIR1244-1, ANKMY1, DUSP28, SEPTIN2, LINC01730, MKKS, SNRPB2, AL034428.1,
XRN2, AL117332.1, ENTPD6, HM13, ASXL1, CBFA2T2, CHMP4B, ZNF341-AS1, TGIF2, TGIF2-RAB5IF, SNHG17, STK4, STK4-DT, UBE2C, CTSA, CSE1L, CSE1L-DT, B4GALT5, CEBPB-AS1, RAE1, ATP5F1E, ENSG00000289837, SLCO4A1, DIDO1, PPDPF,
UCKL1, SOD1, ENSG00000234509, GART, SON, HLCS, ETS2, C2CD2, SLC19A1, HDHD5, HDHD5-AS1, BID, MICAL3, HIRA, MRPL40, GNB1L, RTL10, ENSG00000289960, KLHL22, CRKL, THAP7, THAP7-AS1, PPM1F, ENSG00000224086, CHEK2,
HSCB, PATZ1, ENSG00000213888, PRR14L, YWHAH, RBX1, RANGAP1, ZC3H7B, SNU13, CENPM, TTLL12, AL008718.2, SIRAL2, SCO2, ENSG00000144455, ITPR1, ITPR1-DT, THUMPD3, AC026191.1, CRELD1, SLC6A6, MRPS25, BTD, NGLY1, OXSM,
UBP1, KIAA1143, KIF15, LIMD1, ZNF589, CELSR3, ENSG00000228350, IMPDH2, AC137630.3, USP4, RPL29, DUSP7, POC1A, ARHGEF3, ARF4, ENSG00000272146, RPP14, HTD2, ATXN7, LINC02614, FAM86JP, AC092903.2, TPRA1, MCM2, RUVBL1,
SRPRB, AC080128.2, PCCB, STAG1, STAG1-DT, ATR, PCOLCE2, GYG1, MBNL1-AS1, TIPARP, LINC00886, GFM1, MYNN, EIF5A2, AC061708.1, GNB4, RPL29P34, USP13, VPS8, LINC01972, LINC01968, DRC9, RPL35A, LYAR, ZBTB49,
CPEB2-DT, CPEB2, CC2D2A, PDS5A, GUF1, SDAD1, HNRNPD, ENSG00000272677, SEC31A, FAM13A, SMARCAD1, SMARCAD1-DT, EIF4E, AC019131.1, NFKB1, AF213884.3, ENSG00000246560, CISD2, SNHG8, SNORA24, ANKRD50, ELF2, ENSG00000288785, RPS3A, TRIM2,
PPID, SAP30-DT, WDR17, ENSG00000177822, AC108142.1, DNAH5, RAI14, AC025754.1, NNT, ENSG00000248092, KIF2A, ENSG00000288643, ADAMTS6, NLN, SGTB, SREK1, AC025442.1, ANKRA2, UTP15, MIR2277, CAST, PAM, ENSG00000224032, SNORA13, CCDC112,
ATG12, AP3S1, SRFBP1, LMNB1-DT, MATR3, PAIP2, UBE2D2, GNPDA1, PPARGC1B, ENSG00000254333, GEMIN5, DUSP1, BNIP1, ENSG00000253172, NOP16, HIGD2A, MXD3, ENSG00000246334, PRR7, HNRNPH1, MIR4638, LYRM4-AS1, EEF1E1, LOC105374910, ENSG00000265818,
TMEM14C, BTN3A2, TRIM39, HCG18, ENSG00000270604, PRR3, GNL1, CLIC1, MSH5, MSH5-SAPCD1, VARS1, FKBP5, SRPK1, XPO5, POLH, MAD2L1BP, GSTA4, RN7SK, CILK1, GCLC, ADGRB3, FAM135A, FAM135A-AS1, EEF1A1, UBE3D,
NDUFAF4, FBXL4, ATG5, AMD1, REV3L, TRAF3IP2-AS1, HSF2, ECHDC1, RPS12, BCLAF1, LOC124901408, CITED2, RNA5SP221, RMND1, DCPH1, FBXO5, AL080276.2, TMEM181, QKI, PRKAR1B, LFNG, ACTB, TMEM106B, ARL4A, ANKMY2,
BZW2, ENSG00000105889, SNHG26, NUP42, ENSG00000289109, KBTBD2, YKT6, PPIA, PURB, AC004854.2, CCT6P1, LINC03006, CCT6A2P, CRCP, ENSG00000290090, RABGEF1P1, GTF2I, TMEM243, CDK6, CASD1, PTCD1, CPSF4, ZNF3, MCM7, ZCWPW1,
MEPCE, UFSP1, NAMPT, NAMPT-AS1, IMMP2L, FAM3C, WASL, WASL-DT, RBM28, RNU7-27P, HILPDA, HILPDA-AS1, ENSG00000273184, NRF1, AC078846.1, CALD1, MRPS33, TPK1, PDIA4, ZNF398, REPIN1, ABCB8, AC010973.1, RHEB, GALNT11,
Metazoa_SRP, INSIG1, INSIG1-DT, NCAPG2, ARHGEF10, SLC7A2, PSD3, POFUT3, ERLIN2, LOC102723701, GPAT4, ENSG00000253133, ATP6V1H, LYPLA1, NSMAF, ASPH, MIR4470, CSPP1, COPS5, E2F5, ENSG00000260493, AC011773.1, CFAP418-AS1, MTERF3, LAPTM4B,
EIF3H, NDUFB9, TATDN1, ENSG00000289405, AC083843.2, PUF60, ENSG00000287222, C8orf82, ZNF34, C8orf33, ENSG00000232104, UHRF2, MPDZ, AL162386.2, SNAPC3, CCDC171, BNC2-AS1, TZMP1, TOPORS, ENSG00000288684, UBE2R2, PTAR1, ABHD17B, C9orf85, AGTPBP1,
GOLM1, ISCA1, CDK20, TRMO, AL499604.1, NANS, PGAP4, CT70, KLF4, EPB41L4B, PALM2AKAP2, CNTRL, NR6A1, ARPC5L, ENSG00000289285, RABEPK, ANGPTL2, NUP188, DOLK, REXO4, VAV2, MRPS2, DNLZ, NOTCH1, SNHG7,
SLC25A6, TXLNG, RPGR, ENSG00000238123, GNL3L, SPIN3, MORF4L2, ENSG00000231154, ALG13, ISG15, SDF4, B3GALT6, ACAP3, PUSL1, GNB1, GNB1-DT, CENPS, CENPS-CORT, AL139424.1, DFFA, UBIAD1, TMEM51, TMEM51-AS1, DDI2, NBPF1,
CROCCP2, ENSG00000186301, RCC2, HMGCL, SRRM1, PDIK1L, ENSG00000290006, TMEM222, EYA3, ENSG00000289291, EPB41, MECR, AL109945.1, AK2, C1orf216, AIRIM, RRAGC, RRAGC-DT, PABPC4, NFYC, FOXJ3, SLC2A1, SLC2A1-DT, DPH2, SLC6A9,
EIF2B3, OSBPL9, TUT4, USP1, DOCK7, DOCK7-DT, LRRC40, FUBP1, ENSG00000271576, SAMD13, ZNF326, ENSG00000228175, AC104506.1, PSMA5, WNT2B, DCLRE1B, AP4B1, TRIM33, ATP1A1, NBPF20, PRPF3, RPRD2, FALEC, ATP8B2, SHC1,
CKS1B, TSACC, CCT3, MGST3, UCK2, PRDX6, MRPS14, Y_RNA, QSOX1, ENSG00000230124, LAMC1, RNF2, KCNT2, CAMSAP2, NAV1, KDM5B, ENSG00000203709, RCOR3, PACC1, FLVCR1, FLVCR1-DT, KCTD3, RRP15, HLX, HLX-AS1,
ENSG00000289142, DUSP10, ENSG00000289602, H3-3A, SNAP47, JMJD4, H2AC25, H2BC26, COG2, DISC1, AL732292.2, GNG4, HEATR1, AKT3, KIF26B, ZMYND11, GTPBP4, AL359878.1, KLF6, ENSG00000288755, ASB13, RPP38, RPP38-DT, HACD1, NSUN6,
COMMD3, COMMD3-BMI1, PDSS1, SELENOOLP, ENSG00000279212, ACBD5, ZNF248, ENSG00000236514, ZNF33A, ENSG00000230555, ZNF239, MARCHF8, REEP3, HERC4, SLC25A16, WAPL, WAPL-DT, LIPA, PANK1, TNKS2, TNKS2-DT, FGFBP3, FGFBP3-AS1, BTAF1, IDE,
ENSG00000231188, LZTS2, KCNIP2, SEC23IP, EDRF1, EDRF1-DT, AL158835.2, BCCIP, UROS, BNIP3, PTDSS2, NAP1L4, NUP98, RHOG, STK33, PDE3B, QSER1, TCP11L1, PDHX, APIP, DGKZ, PRPF19, ENSG00000257052, TMEM132A, ENSG00000256196,
INCENP, AP002793.1, INTS5, RTN3, ESRRA, PRDX5, TRMT112, ARL2, ARL2-SNX15, SAC3D1, ENSG00000279243, AP000769.6, KAT5, RIN1, AP001107.5, DPP3, ENSG00000255517, RBM4B, KDM2A, C11orf24, LOC105369363, ARHGEF17, PGM2L1, AP001085.1, MIR548AL,
RPS3, SNORD15A, PICALM, PANX1, SLC35F2, NPAT, ATM, DIXDC1, SLC37A4, HINFP, CCDC15, CCDC15-DT, CHEK1, ENSG00000288907, DCPS, TIRAP-AS1, ST3GAL4, PRDM10, PRDM10-DT, P3H3, RPL13P5, GPR19, GPRC5A, YARS2, AC087588.3,
PLEKHA8P1, ANO6, RAPGEF3, SLC48A1, PFKM, RHEBL1, SPATS2, FMNL3, NCKAP5L, BCDIN3D-AS1, LARP4, SLC11A2, ENSG00000144785, CNPY2, TIMELESS, HSD17B6, PRIM1, ARHGEF25, LRIG3, LRIG3-DT, MIRLET7I, LINC01465, MDM2, OSBPL8, ENSG00000257526,
ATP2B1, ATP2B1-AS1, NUDT4, ENSG00000257252, SOCS2, SOCS2-AS1, LTA4H, LINC02453, GAS2L3, UTP20, MTERF2, MVK, MMAB, TCHP, IFT81, TCTN1, RBM19, COX6A1, ENSG00000111780, CAMKK2, ANAPC5, VPS33A, ENSG00000256861, ZCCHC8, AC127002.2,
MPHOSPH9, SBNO1-AS1, SBNO1, MIR8072, GTF2H3, EIF2B1, SLC15A4, ENSG00000279135, EEF1AKMT1, GTF3A, PAN3, HSPH1, AL162713.2, ENOX1, AL162713.1, FAM124A, VPS36, TDRD3, TBC1D4, COMMD6, OBI1, LIG4, ABHD13, ING1, PNP,
PRMT5, PRMT5-DT, LRR1, L2HGDH, DMAC2L, MAP4K5, ATL1, TXNDC16, MAPK1IP1L, ATG14, MTHFD1, ENSG00000234911, FUT8, ENSG00000276116, PNMA1, TMED10, AL691403.2, LINC02288, PTPN21, ENSG00000275198, CALM1, EVL, YY1, HSP90AA1, RPUSD2,
CCNDBP1, AC068724.1, LOC124903478, TP53BP1, MAP1A, SORD, SHC4, EID1, LYSMD2, RAB27A, DNAAF4, DNAAF4-CCPG1, PYGO1, ENSG00000285805, LINC03065, ICE2, RORA-AS1, TLN2, CA12, USP3, RNU5B-1, MAP2K5-DT, MAP2K5, FEM1B, ENSG00000260657,
PKM, PARP6, NPTN, PRMT2IP, TSPAN3, BTBD1, MIR4515, UBE2Q2P1, LINC00933, PDE8A, FANCI, POLG, POLG-DT, ENSG00000272888, ENSG00000259424, TM2D3, ENSG00000289028, FAM234A, ENSG00000277142, WDR90, ENSG00000228201, UNKL, GFER, AMDHD2, SRRM2-AS1,
SRRM2, NAA60, ENSG00000263212, DNAJA3, UBN1, GLYR1, ENSG00000140650, TMEM186, CARHSP1, GSPT1, ENSG00000260430, USP31, PLK1, ATXN2L, TUFM, SLC7A5P1, ENSG00000288632, KIF22, AC009133.2, ENSG00000280607, CDIPT, CDIPTOSP, AC120114.2, SEZ6L2, ASPHD1,
TAOK2, ALDOA, AC093512.1, ZNF48, DCTPP1, STX4, ZNF668, ZNF843, ABCC12, MT2A, KATNB1, CFAP20, ENSG00000260927, SETD6, ENSG00000289004, B3GNT9, PLEKHG4, SLC7A6, SLC7A6OS, PRMT7, NOB1, PDPR, CMTR2, LOC102723786, ZFP1,
TMEM170A, ENSG00000261717, TAF1C, PIEZO1, CENPBD1P, AFG3L1P, GLOD4, MRM3, TSR1, ENSG00000289388, RPS12P29, ARRB2, MPDU1, MPDU1-AS1, TP53, ENSG00000288748, ENSG00000288929, RNF227, ADORA2B, CENPV, AC104024.4, COPS3, B9D1, TRAF4, SSH2,
AC023389.1, CRLF3, CDK5R1, AATF, MRPL45, AC100793.2, CCR10, PSME3, AARSD1, ENSG00000279602, TBKBP1, CDK5RAP3, NFE2L1-DT, PHB1, PDK2, TOB1, TOB1-AS1, DGKE, AKAP1, AKAP1-DT, TEX14, IGBP1C, RAD51C, VMP1, PTRH2,
TANC2, AC005972.3, POLG2, CEP95, BPTF, AMZ2, AC005332.4, ENSG00000290793, MAP2K6, SLC39A11, NT5C, ENSG00000279035, JPT1, GRB2, TSEN54, TRIM65, AC087289.2, FBF1, SPHK1, SEPTIN9, BIRC5, ENSG00000279886, CBX8, AC116025.2, ENSG00000289182,
NPLOC4, TSPAN10, P4HB, ENOSF1, SMCHD1, CBX3P2, LPIN2, MTCL1, PPP4R1, AFG3L2, CEP192, ENSG00000266969, RNF138, ENSG00000265008, RPRD1A, PIAS2, KATNAL2, CTIF, MBD2, TCF4, TXNL1, CNDP2, CTDP1, CTDP1-DT, AC068473.5,
FSTL3, ARHGAP45, MIDN, ENSG00000288704, UQCR11, ENSG00000267059, AC012615.1, AP3D1, SPPL2B, LSM7, LMNB2, ZNF554, ZNF57, DOHH, MAP2K2, AC011498.1, PTPRS, SAFB2, SAFB, VMAC, ENSG00000267314, ZNF358, PPAN, PPAN-P2RY11, EIF3G,
AC011446.3, DDX39A, WIZ, TMEM38A, SMIM7, ENSG00000268790, HAUS8, MYO9B, MRPL34, LSM4, REX1BD, NR2C2AP, ENSG00000266904, ZNF56P, LINC00662, LINC02987, C19orf12, ENSG00000289030, PDCD5, CAPNS1, LINC00665, ZFP30, ZNF573, PSMC4, PLD3,
NUMBL, ACTMAP, SNRPA, CIC, PVR, ENSG00000267348, SIX5, PPP5D1P, CALM3, ODAD1, GRWD1, RPL18, PPFIA3, ZNF766, LENG8, LENG8-AS1, ENSG00000267110, ISOC2, ZNF444, ZBTB45, TRIM28, COLEC11, AC093904.1, ITGB1BP1, CPSF3,
E2F6, RAB10, TMEM214, OST4, CCDC121, GPN1, CLIP4, SPAST, TTC27, NDUFAF7, CEBPZ, EML4, MSH6, EML6, FAM161A, ENSG00000289247, CNRIP1, MXD1, ZNF638, DGUOK, TET3, AC073046.1, POLE4, EVA1A, ST3GAL5,
RNF103, STARD7, ENSG00000204685, NCAPH, TMEM131, TXNDC9, TGFBRAP1, LIMS1, GCC2-AS1, CCDC138, DBI, C2orf76, CCNT2, ENSG00000224043, QTMAN, ACVR2A, RIF1, ARL5A, STK39, SSB, CDCA7, CHN1, AC074286.1, AGPS, AGPS-DT,
ITGA4, ITPRID2, ENSG00000260742, FAM171B, SF3B1, MARS2, TMEM237, AC007279.2, NOP58, NDUFS1, EEF1B2, ENSG00000277502, IKZF2, AC079610.1, MREG, GMPPA, AC053503.5, DIS3L2, SCLY, STK25, ENSG00000289555, THAP4, ATG4B, PCNA, NXT1,
PYGB, TM9SF4, ENSG00000286311, UQCC1, SPAG4, FITM2, NEURL2, NCOA5, ZNFX1, ZFAS1, SNORD12C, ENSG00000277830, ADNP, ADNP-AS1, LSM14B, ENSG00000289236, RPS21, RPS21-DT, YTHDF1, GMEB2, MHENCR, ZGPAT, ARFRP1, TPD52L2, ENSG00000290226

Transcription factor: MYCN (MYCN proto-oncogene, bHLH transcription factor)
